Patellar subluxation
Homo sapiens, Human Phenotype Ontology gene annotations

The kneecap normally is located within the groove termed trochlea on the distal femur and can slide up and down in it. Patellar subluxation refers to an unstable kneecap that does not slide centrally within its groove, i.e., a partial dislocation of the patella.

Identifier: HP:0010499
Synonyms: Partial knee cap dislocation; Subluxation of patella
Parent terms: is a Abnormal patella morphology

Genes with this phenotype in their diseases (8):
- COL12A1 (collagen type XII alpha 1 chain): Myopathic Ehlers-Danlos syndrome (ORPHA:536516, occasional)
- DNMT3A (DNA methyltransferase 3 alpha): Tatton-Brown-Rahman overgrowth syndrome (OMIM:615879, 1/13)
- DST (dystonin): congenital myopathy 29 (OMIM:621510, 1/1)
- FBN2 (fibrillin 2): congenital contractural arachnodactyly (OMIM:121050, 12/22)
- TBC1D7 (TBC1 domain family member 7): macrocephaly/megalencephaly syndrome, autosomal recessive (OMIM:248000, 2/2)
- USP9X (ubiquitin specific peptidase 9 X-linked): X-linked female restricted facial dysmorphism-short stature-choanal atresia-intellectual disability (ORPHA:480880, occasional)
- WNK3 (WNK lysine deficient protein kinase 3): Prieto syndrome (OMIM:309610)
- YY1 (YY1 transcription factor): Gabriele-de Vries syndrome (ORPHA:506358, occasional)
